Defective MGAT2 causes MGAT2-CDG (CDG-2a)
Homo sapiens, Harmonizome dataset Reactome Pathways 2014

Set type: pathway

Genes (118):
ALG1, ALG10, ALG10B, ALG11, ALG12, ALG13, ALG14, ALG2, ALG3, ALG5, ALG6, ALG8, ALG9, B4GALT1, B4GALT2, B4GALT3, B4GALT4, B4GALT5, B4GALT6, CALR, CANX, CMAS, CTSA, DAD1, DDOST,
DHDDS, DOLK, DOLPP1, DPAGT1, DPM1, DPM2, DPM3, EDEM1, EDEM2, EDEM3, FUT8, GANAB, GFPT1, GFPT2, GLB1, GMPPA, GMPPB, GNE, GNPNAT1, LMAN1, MAGT1, MAN1A1, MAN1A2, MAN1B1, MAN1C1,
MAN2A1, MAN2A2, MANEA, MCFD2, MGAT1, MGAT2, MGAT3, MGAT4A, MGAT4B, MGAT4C, MGAT5, MLEC, MOGS, MPDU1, MPI, MVD, NANP, NANS, NEU1, NEU2, NEU3, NEU4, NPL, PDIA3, PGM3,
PMM1, PMM2, PREB, PRKCSH, RFT1, RPN1, RPN2, SAR1B, SEC13, SEC23A, SEC24A, SEC24B, SEC24C, SEC24D, SEC31A, SLC17A5, SLC35A1, SRD5A3, ST3GAL1, ST3GAL2, ST3GAL3, ST3GAL4, ST3GAL5, ST3GAL6, ST6GAL1,
ST6GAL2, ST6GALNAC1, ST6GALNAC2, ST6GALNAC3, ST6GALNAC4, ST6GALNAC5, ST6GALNAC6, ST8SIA1, ST8SIA2, ST8SIA3, ST8SIA4, ST8SIA5, ST8SIA6, STT3A, TUSC3, UAP1, UGGT1, UGGT2
